# regulation of atrial cardiac muscle cell membrane repolarization

Organism: Macaca mulatta
Source: Gene Ontology annotations
Aspect: biological process
Evidence codes: IEA electronic annotation

Any process that modulates the establishment or extent of a membrane potential in the polarizing direction towards the resting potential in an atrial cardiomyocyte.

Genes annotated directly: involved in, IEA (6):
CACNA1D, KCNA5, KCNE5, KCNQ1, NPPA, SCN5A

Identifier: GO:0060372
Synonyms: regulation of atrial cardiac muscle cell repolarization; regulation of atrial cardiomyocyte membrane repolarization
Parent terms: is a regulation of cardiac muscle cell membrane repolarization
Regulates: regulates atrial cardiac muscle cell membrane repolarization
